verapamil
Homo sapiens, Harmonizome dataset GeneRIF Biological Term Annotations

A racemate comprising equimolar amounts of dexverapamil and (S)-verapamil. An L-type calcium channel blocker of the phenylalkylamine class, it is used (particularly as the hydrochloride salt) in the treatment of hypertension, angina pectoris and cardiac arrhythmia, and as a preventive medication for migraine. (Chemical Entities of Biological Interest Ontology, CHEBI_9948)

Set type: biological term
Association: gene-biological term associations from literature-supported statements describing functions of genes
Measurement: association by literature curation

Genes (8):
ABCB1, BCL2L11, BIRC5, CYP3A5, KCNA3, NOS1AP, NOS3, SRC
